Gene list: metabolic acidosis
Species: Homo sapiens
Database: Harmonizome dataset HPO Gene-Disease Associations
Description: A lactic acidosis that has_material_basis_in high levels of acid. (Human Disease Ontology, DOID_0050758)
Link: http://compbio.charite.de/hpoweb/showterm?id=HP:0001942
Set type: phenotype
Association: gene-phenotype associations by mapping disease genes to disease phenotypes
Measurement: association by data aggregation

Genes (61):
MRPS22, MCEE, SLC5A1, MTO1, SCNN1G, PCCB, SCNN1A, SCNN1B, MMACHC, PDHX, TUFM, GSS, GLYCTK, GFM1, MLYCD, CTNS, VTI1A, INVS, UQCRC2, FH, IBA57, ACADM, SLC25A3, MMAA, MCCC1,
VPS33B, AGXT, UQCC2, KCNJ5, PNPO, GALT, GK, BCS1L, CA5A, IVD, DLD, VIPAS39, MMUT, FBP1, MMAB, ALDOB, CUL3, BTD, WNK1, OGDH, NR3C2, SLC4A1, ACADS, GCDH, LCT,
HPD, DPYS, AUH, RYR1, PCCA, HLCS, EHHADH, UQCRB, SLC37A4, HMGCL, HSD17B10
